Set: DCTN1
Species: Homo sapiens
Database: Harmonizome dataset NURSA Protein-Protein Interactions
Description: dynactin 1. This gene encodes the largest subunit of dynactin, a macromolecular complex consisting of 10 subunits ranging in size from 22 to 150 kD. Dynactin binds to both microtubules and cytoplasmic dynein. Dynactin is involved in a diverse array of cellular functions, including ER-to-Golgi transport, the centripetal movement of lysosomes and endosomes, spindle formation, chromosome movement, nuclear positioning, and axonogenesis. This subunit interacts with dynein intermediate chain by its domains directly binding to dynein and binds to microtubules via a highly conserved glycine-rich cytoskeleton-associated protein (CAP-Gly) domain in its N-terminus. Alternative splicing of this gene results in multiple transcript variants encoding distinct isoforms. Mutations in this gene cause distal hereditary motor neuronopathy type VIIB (HMN7B) which is also known as distal spinal and bulbar muscular atrophy (dSBMA). [provided by RefSeq, Oct 2008] (NCBI Entrez Gene Database, 1639)
Link: http://www.ncbi.nlm.nih.gov/gene/1639
Set type: interacting protein
Association: protein-protein associations by co-occurrence of proteins in complexes recovered using IP-MS
Measurement: protein complex by immuno-precipitation followed by mass spectrometry

Genes (3):
DCTN2 CAPNS1 SMARCAD1
